Set: Viral Messenger RNA Synthesis
Species: Homo sapiens
Database: Harmonizome dataset Reactome Pathways 2014
Link: http://www.reactome.org/PathwayBrowser/#/R-HSA-168325
Set type: pathway

Genes (41):
POLR2C, RAE1, NUP42, POLR2D, POLR2L, NUP188, NUP155, NUP98, POLR2J, NUP214, NUP93, NUP88, RANBP2, POLR2H, NUP85, NUP133, NUP210, GTF2F2, SEH1L, POLR2A, NUP205, POLR2B, POM121, NUP160, AAAS,
NUP43, POLR2K, NUP62, NUP153, NUP58, NUP37, NUP50, GTF2F1, POLR2F, NUP35, POLR2I, NUP54, POLR2G, TPR, NUP107, POLR2E
